# PMID17935989C25

Organism: Homo sapiens
Source: Probes & Drugs

Targets (42):
- AKT1 (AKT serine/threonine kinase 1): biochemical pActivity 5.42
- AKT2 (AKT serine/threonine kinase 2): biochemical pActivity 5.31
- AKT3 (AKT serine/threonine kinase 3): biochemical pActivity 5.12
- AURKB (aurora kinase B): biochemical pActivity 5.7
- BRSK1 (BR serine/threonine kinase 1): biochemical pActivity 6.9
- CDK2 (cyclin dependent kinase 2): biochemical pActivity 5.5
- CHEK1 (checkpoint kinase 1): inhibitor; biochemical pActivity 8.4
- CSF1R (colony stimulating factor 1 receptor): biochemical pActivity 8.9
- DYRK1A (dual specificity tyrosine phosphorylation regulated kinase 1A): biochemical pActivity 5.48
- FLT1 (fms related receptor tyrosine kinase 1): inhibitor; biochemical pActivity 6.36
- FLT4 (fms related receptor tyrosine kinase 4): biochemical pActivity 5.18
- GSK3A (glycogen synthase kinase 3 alpha): biochemical pActivity 6.02
- IRAK1 (interleukin 1 receptor associated kinase 1): biochemical pActivity 5.51
- KIT (KIT proto-oncogene, receptor tyrosine kinase): biochemical pActivity 5.98
- MAP4K4 (mitogen-activated protein kinase kinase kinase kinase 4): biochemical pActivity 7.2
- MAP4K5 (mitogen-activated protein kinase kinase kinase kinase 5): biochemical pActivity 7.3
- MAPK12 (mitogen-activated protein kinase 12): biochemical pActivity 5.2
- MAPK13 (mitogen-activated protein kinase 13): biochemical pActivity 5.17
- MAPKAPK2 (MAPK activated protein kinase 2): biochemical pActivity 5.4
- MARK2 (microtubule affinity regulating kinase 2): biochemical pActivity 5.38
- MELK (maternal embryonic leucine zipper kinase): biochemical pActivity 6.7
- MUSK (muscle associated receptor tyrosine kinase): inhibitor; biochemical pActivity 5.78
- NEK11 (NIMA related kinase 11): inhibitor; biochemical pActivity 5.81
- NEK3 (NIMA related kinase 3): inhibitor; biochemical pActivity 5.78
- NLK (nemo like kinase): inhibitor; biochemical pActivity 5.79
- PBK (PDZ binding kinase): biochemical pActivity 5.29
- PDK1 (pyruvate dehydrogenase kinase 1): biochemical pActivity 5.46
- PDPK1 (3-phosphoinositide dependent protein kinase 1): biochemical pActivity 5.5
- PIM1 (Pim-1 proto-oncogene, serine/threonine kinase): biochemical pActivity 5.02
- PLK1 (polo like kinase 1): biochemical pActivity 5.19
- PLK3 (polo like kinase 3): biochemical pActivity 5.98
- PLK4 (polo like kinase 4): biochemical pActivity 7.2
- PRKAB1 (protein kinase AMP-activated non-catalytic subunit beta 1): biochemical pActivity 5.81
- RPS6KA4 (ribosomal protein S6 kinase A4): biochemical pActivity 6.02
- SGK1 (serum/glucocorticoid regulated kinase 1): biochemical pActivity 5.09
- SGK2 (serum/glucocorticoid regulated kinase 2): biochemical pActivity 5.1
- SLK (STE20 like kinase): biochemical pActivity 6.8
- SRPK1 (SRSF protein kinase 1): biochemical pActivity 5.62
- SRPK3 (SRSF protein kinase 3): inhibitor; biochemical pActivity 5.76
- STK3 (serine/threonine kinase 3): biochemical pActivity 7.2
- STK31 (serine/threonine kinase 31): inhibitor; biochemical pActivity 5.85
- WNK2 (WNK lysine deficient protein kinase 2): inhibitor; biochemical pActivity 5.82
